prostate cancer cell line
Homo sapiens, Harmonizome dataset TISSUES Text-mining Tissue Protein Expression Evidence Scores

Set type: tissue
Association: protein-tissue associations from automated text-mining of biomedical literature
Measurement: association by text-mining

Genes (1534):
AR, KLK3, FOLH1, AKT1, CASP3, TP53, BAX, PTEN, CCND1, CDKN1A, TNFSF10, TMPRSS2, BTG2, BIRC5, DCAF6, GRP, GRPR, CDH1, BCL2L1, PARP1, KLK2, EGFR, MMP9, CASP8, CASP9,
ANXA5, MTOR, TIPARP, CDK2, STAT3, CDK4, HIF1A, TAS1R3, PLAU, HDAC9, MMP2, CCNB1, JUN, CORIN, SRC, ERBB2, IGF1, PSCA, IGFBP3, TGFB1, IGF1R, CDC25C, PDZD2, MDM2, VEGFA,
PMEPA1, XIAP, CD44, IL6, ESR1, ID1, UGT2B15, FURIN, DAB2IP, SKP2, PDZD4, CDK1, ESR2, ACP3, VDR, UGT2B17, NKX3-1, GSTP1, BCL2, CDKN1B, UGT2B11, H3-3B, H3-3A, NDRG1, NFKBIA,
PTGS2, H3-7, PTHLH, PCSK6, FN1, PAK6, UGT2B10, TOP1, HOXB13, SPDEF, CDK6, CASP7, TMEM270, CDH2, MAPK8, H2AX, CDKN2A, DNTT, ERBB3, PCNA, ALOX12, CERS2, AMACR, HDAC1, HSP90AA1,
FASN, BTG4, KLK4, TPD52, CHGA, TOB2, PCSK2, HRAS, BIRC2, TOB1, NCOA2, MAPK3, LOX, TNF, MET, GDF15, TNFRSF10B, RPS6KB1, FADD, PLK1, CD82, AKR1C3, ST14, PCSK7, DNMT1,
CXCL12, NCOR1, DUSP10, CDC6, HPN, DNMT3B, SLC45A3, DIABLO, FOXA1, FGF2, TGFBR2, ETV1, BCL2L11, ZHX2, PXN, ALOX15B, MSMB, MIR145, PTPN12, TERT, FGF7, CASP2, ASAH1, STEAP1, GSTA4,
PTPRD, TIMP2, CR1, FASLG, EIF3H, PTPN11, MMP7, GADD45A, BTG3, ATM, TNS1, GSTA3, GSTA2, RAC3, BIRC3, DDIT3, GSTA1, RAC1, CHEK1, HSPA4, SMAD3, CAV1, PROM1, IGFBP2, FKBP5,
MYC, MMP14, PCSK1, TNFRSF11B, LIMA1, BRCA1, PALS2, PPARG, ILK, PART1, ID4, CXCL8, TRPM8, EZH2, KLF6, PIM2, MAP2K4, AIFM1, JAK2, PLG, FOS, SPHK1, EGR1, IGFBP7, TRPV6,
PIM3, ENO2, NR3C1, DNAJC12, SLC35A2, EIF4EBP1, RB1, MIR221, SERPINA2, RARB, SLC5A5, MME, HMGN5, ACO2, GLI1, GNRH1, RUNX2, OR51E2, PEBP1, AKR1C2, STEAP3, BMX, BECN1, DLC1, ALKBH3,
ITGA2, NPS, DKK3, CX3CL1, FOXO1, AGR2, SP1, CYP24A1, ADGRL2, KRT18, BMP6, CLU, GLIPR1, SYNPO2, TIMP1, ZEB1, PNMA2, INS, SPP1, AKT2, FGF1, KLKB1, STEAP2, THAP2, CFLAR,
AURKB, ZNF92, DKK1, CDC42, RAD51, CAVIN1, PIM1, CCNE2, SENP1, ID3, ELK4, RREB1, EPCAM, E2F1, FKBP4, REPS2, PHB2, IKBKB, PDS5B, RNASEL, SEBOX, CPE, PTPA, TMEFF2, PRSS8,
GSK3B, DIRAS3, SOD2, FGFR2, CMTM5, KIR2DL4, CDK7, TGFB2, HDAC6, RRM2B, SHISA3, MIR21, RELA, ANXA2R, WWOX, TWIST1, TM4SF1, TSPY1, PTTG1, SRD5A2, PRKDC, ARL11, ABCG2, IGFBP5, HBEGF,
STAT1, CHKA, HPGD, WNT3A, MIR222, FST, YY1, MCRIP2, HDAC2, MGAT5, GLB1, NCOA4, MMP1, SMAD4, CCND2, MNX1, SCX, FLT1, CAT, MAK, TRPS1, CCN1, NGF, PDPK1, TNK2,
CTRL, CDC25A, AKT3, KHDRBS1, AXL, RECK, TGM4, ANXA2, SMAD2, GAS6, SRD5A1, MAP1LC3B, CCNA1, LRRC26, GAPDH, RAD9A, NCOA1, UPRT, CYP27B1, PARM1, ADGRL1, SFN, PCOTH, CCL2, DHCR24,
TRIM15, TNFRSF10A, CASP10, CDCP1, CCNH, GHRH, TBC1D2, ALB, ANKHD1, KRT8, EPHA2, CTSL, DAXX, CARD17P, PA2G4, UBAP2, E2F3, AKAP12, CREB3L4, XRCC6, MSMP, RASGRP3, CYP17A1, GOLM1, RNASEH2A,
ABCB1, KLK10, POTEM, AK6, IGKV3-20, PRKY, TRIM68, RAD54L2, C1orf122, TSPY3, TSPY10, MIR17, C1orf116, VAV3, MBTPS1, EAF2, MCM7, CDH11, PDGFD, IGHV3-30, HGF, KDR, B4GALNT4, IL24, PRAC1,
EFNA1, ERBB4, ARV1, CXCL16, BRCA2, PPP2CA, CTSD, NGFR, ADAM9, JUND, JAK1, GJA1, NANOG, ALOX5, RASSF1, MT1E, HSD17B2, MESD, ODC1, KAT5, SPON2, WFDC1, CXCR2, NRXN1, AKAP6,
SIRT1, BTRC, RELB, PIAS1, YBX1, EIF2AK3, MAPK9, LAMB3, ERGIC1, ARSI, WNT5A, GNRHR, AHR, CXCL1, PAK1, BIRC7, CXCR1, UGT1A3, CAMK2N1, SEC62, GLI2, ATG5, PRUNE2, KRAS, CXCR6,
BAD, TDRD1, CSF2, CCNG2, IL32, CCNB2, RACK1, PRKD1, LPXN, ARHGEF17, CREB1, BMP7, GLCE, TMBIM1, HNRNPK, KDM1A, S100A4, NCOR2, SMUG1, PTK6, S100P, PSAP, SPINT1, SGK1, SUZ12,
KLK11, MECP2, UGT1A7, ZNF433, SMARCD1, EEF1A1, PGR, PPFIA2, VEGFC, UGT1A10, HYAL1, UGT1A8, UGT1A5, TMEM45B, HDAC8, DNMT3A, SLC25A26, KAT2B, UGT1A4, BMI1, PPP2R2A, TXN, LIN28B-AS1, HECTD2, IGFBP1,
NTS, CXCR4, LZTS1, TSPO, IGFBP6, SST, FHL2, ACSL3, ETV4, PIK3CB, MYO6, NOTCH1, AXIN1, UGT1A9, RPTOR, MUC1, ENDOG, LYVE1, AGK, SRD5A3, HLA-A, CCND3, MAD2L1P1, VIP, MIR203A,
NRP1, GLO1, ID2, ADAM17, ZEB2, SNAI2, CARM1, PPP1CA, LIMK1, SOX2, PKD1P6, MAEA, TMF1, TIMP3, BSG, EIF4E, PIK3IP1, GABRE, TGFBR1, PRDX1, SHH, FKBPL, RIPOR2, ETS1, CCR2,
STS, TYRO3, MIR133B, TFIP11, SARAF, KIR3DL1, KCNRG, YWHAB, HSD17B3, ADI1, CDKN2B, BAG3, IGF2, F2, CYP1B1, LRP6, PTGER4, TMSB4Y, DAB2, PROCA1, CCNA2, CFAP53, SREBF2, APAF1, DECR1,
RARS1, ATG7, MANSC1, CCL5, HMOX1, PAK4, PPIA, TTLL12, DNAH8, FGF8, BAK1, SLC2A1, UGT1A1, HDAC3, PPP2R1A, FER1L4, TMSB15A, ECE1, MAD2L1, BGLAP, CTNND1, CYP1A1, CYRIB, CTSB, SQSTM1,
MIR100, XRCC1, ALDH1A1, SMO, RHOB, CNOT6, AKIP1, SLC6A1, CDC25B, NWD1, NIPSNAP3A, ADAMTS1, CD59, TMEM79, PRKN, HOXC8, SOX9, SOCS3, ADAM10, EPHB2, WT1, THBS1, DHH, ITGB1, NUPR1,
RASL11A, BAG1, TBX1, PRPF8, HERPUD1, RET, BBS2, CSN1S1, KLF5, ZNF135, CTBP1, WASHC5, NPM1, WASF3, F2R, NIF3L1, GLYATL2, BCCIP, UBL3, PDGFB, EDN1, PDCD4, RBSN, ABCA1, ABHD10,
NUCLEOLIN, PIAS3, FGFR1, ICAM1, AREG, MAP4, PRL, PIK3CA, ACTG1, DUSP1, PKD1, TMED3, CTSS, XPO1, CXCL5, HSD17B4, CLDN7, NOG, AGR3, HGFAC, RALA, DPRX, AKR1C1, BNIP3, RRM2,
MMP13, TGFBRAP1, PAOX, CHTF8, ARK2C, NR1I2, PYCR1, NRBP1, RPS6, NMBR, MKI67, RICTOR, GSR, SCG5, DHRS7, PCSK9, CXCL3, ERN1, RB1CC1, TGM1, BMPR2, ITGA3, HSP90B1, GPD2, SLC39A1,
RPS4Y1, KRT5, ROCK1, NTSR1, DTX3L, SMARCA5, HMGCR, PMS1, LRPPRC, NHP2, NDUFB10, AURKA, TRGC2, ELAC2, TUBA1A, CHAF1A, KDELR3, BAZ2A, WEE1, CDKN3, PTPRA, ZWINT, ADGRF1, MAP3K7CL, SHBG,
LGALS3, MDK, CADM4, PKN1, MYEOV, PPP3CA, DHRS9, PXMP4, HNRNPA2B1, FGFR4, PCDH10, SUMO1, FAM133A, UBAP2L, PPARA, SH3PXD2A, PLA2G2A, ALPG, PDLIM4, ATR, ALPL, SCN11A, ALPP, ACTB, MMP3,
PLPP1, CYCS, N4BP1, TFPI2, DVL2, WDR77, SERPINE1, APOD, SMOX, SLC30A1, IL1B, BMP4, RARRES1, MMP16, CALCA, CCN3, ANXA1, CREBBP, PLXNA4, SPAG9, ATF3, RANBP9, TNS4, DCTN3, CHMP2A,
ZNF143, FOXM1, KLK1, RNF7, IFNA1, CD9, PPP6C, ETV5, CRYZ, CHGB, SPAM1, SRSF1, PCDHB10, MIF, B3GAT2, CAPN8, DBI, TUBA3D, RAP1A, NCEH1, NUDT11, CUEDC2, BMP2, PTPN3, MT1X,
PPP5C, HMGA2, CDY2A, PPP3CC, NME2, DAPK1, ANG, ZBTB16, LRPAP1, GRB2, CDK9, LDHA, PPP2CB, HSD17B1P1, SHARPIN, ENPP2, HSPA5, ADARB1, PI3, RAD50, PTPN13, CSRNP1, CNOT6L, NR2C1, TCL1A,
INSR, BID, PLA2G10, CNOT7, PSIP1, KPNA2, RNF152, SCARA3, PRDX3, SDHAF2, F8, FUT8, PRC1, JAG1, CTNNB1, MT3, ELAVL1, PLA1A, PPEF1, CTNND2, TUBA3C, IBSP, MCAM, STK17A, DNM2,
G3BP1, MIR96, TF, PFKFB4, PPP1CB, FOXO4, TSPAN1, RXFP1, EPHA3, CX3CR1, HSD17B7, GBX2, ABCC1, IQGAP2, INTS6, NOTCH2NLA, PDGFRB, WNT11, GPX1, CD151, NOTCH2, SNW1, ZFYVE9, WASF1, LGMN,
CXCR5, TFRC, SRY, TNFRSF1A, PELP1, PTCH1, ALDH1L1, BNIP3L, BRF1, RHAG, CSK, PPP3CB, EBP, PTH, GADD45B, ATP6V1F, CLDN1, PEBP4, IPCEF1, ARNT, TYMS, MAPK6, GPX2, ATIC, SMURF2,
SCAP, MED24, CXCL10, PCDH11Y, RNF126, SEMG1, FOXP2, SFMBT1, MICAL3, LEF1, DPM3, LXN, PPP1CC, GSDMC, NMB, PRKD3, ALDH3A1, SMAD5, TARP, MIIP, HMGN2P46, XBP1, CASP6, ITGB4, CACNA1D,
UGT2B4, SOCS6, STEAP4, RIOK3, SENP8, CALR, USP10, PCDH7, SFRP1, NR0B1, TRIM6-TRIM34, TRIM34, STN1, STK4, HBA2, TP53INP1, OXER1, E2F4, CTSK, PSKH1, HNF4A, ERGIC2, DAG1, IMPDH1, HOXC6,
NOP16, DDB2, HAS2, PFKFB3, S100A10, HELT, ZKSCAN3, SATB1, ERCC1, TARBP2, MTA1, VCAN, PSMC6, PDIA3, ALDH7A1, HIVEP3, ARFGAP3, CAMKK2, BCAR1, H2AZ1, KDM5B, MAPK14, CPOX, RTN4R, BBC3,
KIAA1217, CXCL6, LAP3, GNMT, GHR, NME1-NME2, ROCK1P1, CDT1, XAF1, PIF1, EPHB4, HLA-B, CPA4, NCAM2, CADM3, TNFRSF10D, ST6GAL1, HPSE, MAPT, IRS2, RBM17, EPHA1, MAP3K5, SERPINB1, IFI16,
HBA1, ZNF215, KLK14, NRAS, CCNJ, SYTL1, TRIB2, PLEK, PPP4C, PTK2, SVIL, PDCL, SVIP, RORA, AGTR1, PRDX5, CNOT3, ANK1, E2F5, REG4, SSTR5, B3GNT6, SREBF1, LGALS4, SLC16A12,
ESRRB, ACP4, BCL2A1, TNFSF11, TRPC1, SMAD9, ZFX, EFNB2, APPBP2, MRM2, CCNI, MSR1, LGALS1, MAP2, RAP2A, CCR5, CD55, RCC1, ASMTL, HMGB1, TRADD, OR1D2, TWF1, MBD2, LRP5,
CD46, MAPK7, NUDC, SCN8A, GAK, SLC9A8, MT1A, TACSTD2, ELOC, S100A2, MINPP1, UNC5B, ADAM15, HUS1, STX1A, CAV2, PTPRK, NOX5, RPA2, PTOV1, SHB, KLK5, IL1A, CDY1B, MSH2,
PSMB5, PMS2, EIF2B4, EHF, KNG1, PPIG, GSN, SLC15A3, RAPGEF5, HTRA2, RPL31, ASXL1, MTUS1, BIK, FTSJ3, MX1, TNFAIP8, HNRNPDL, CBX6, IL11RA, H4C3, H4C2, H4C1, H4C6, H4C5,
H4C4, H4C12, H4C11, H4C9, H4C8, H4C15, H4C14, GIPC1, NLE1, ARHGEF26, ADM, H4C13, H4C16, CSDC2, RASA1, MRTFA, FAAH, TAOK3, MCL1, GNG11, GTPBP6, SELENOI, FRAT1, CDK2AP1, CDCA2,
SLC39A2, CKS2, H1-9P, SIPA1, RBL2, SCN7A, GLG1, PDP1, ALOX15, DLK1, KCNH8, SMTN, SCN9A, ATP8A2, HLA-DMB, CMTM1, ARHGAP21, AZIN1, GPAT2, URGCP, TRIM27, COG4, IL17RA, IPO4, SSR2,
MOSPD3, GPRC5A, SULT1E1, MGAT5B, RDH5, SV2B, ELSPBP1, FBXO42, ACSL6, NDUFAF2, SCUBE1, FGFBP1, SSTR1, HTR2B, PIR, SPINK1, EIF4E3, SELPLG, ZFY, HIC1, COPA, STAU1, MBD4, HTR1D, ZBTB4,
PHLDA1, NME1, NEU3, AMBP, SOX4, RASSF10, MYLK, DEFB1, DDX52, DMTN, PFDN4, DIAPH3, CREB5, GHRHR, CAMP, USP19, HTR4, CDCA3, DOCK2, GAS1, NFKBIZ, PHF1, CNTN3, MAST4, CLPTM1,
ARR3, B3GALT1, KIF11, ETS2, CACNA1B, SULF1, TNFSF9, TEP1, AIM2, XPR1, IGF2R, ZBTB7A, INHBB, SAMD4A, MIR10A, FKBP10, CADM2, TXNL4B, EPHA10, MIR187, HK1, CD40LG, TSPAN8, EEF1A2, ITGA6,
NEDD9, NFKB1, INHBA, CD40, IPO8, DUSP9, CXXC4, TGFBI, CSNK2A1, PSMA2, GNA13, SLC39A7, ST3GAL1, TUSC3, CASZ1, TNRC6A, RNF138, ADAM11, CXCL13, NUSAP1, RAD51AP1, IFNA13, KRT16, DMBT1, EPHA7,
KLRC3, NTF4, IGHG2, AACS, TTC39A, CLEC3A, NOTCH3, SLFN12, PRDM2, SLC30A4, GNA12, PSMA6, NDST1, MTDH, GSK3A, HSPA8, NR4A1, PDE3B, FLI1, NOTCH4, MMUT, CCL13, RXRA, KCNA6, FGD1,
IL1R1, IL18, MYH11, ARHGAP1, CD276, HAS3, LMAN1, SCN1A, BUB1B, DCN, AQP1, GPR176, LEPR, MAOA, LEP, NTF3, NR0B2, GRM1, SCN3A, F3, TOP1MT, ARSH, OSGIN2, LAMTOR3, CTLA4,
ATG3, PAG1, ABCA13, ANGPTL4, TPM1, PTMS, NOB1, GHSR, TGFB3, ASAP1, SFMBT2, RBMS1, DNAJC10, PPP1R12A, LIMK2, ITGA7, INA, DLL1, ATG12, ARHGEF1, RGS10, USP39, OAS3, EFS, SLC39A9,
GNRH2, FOXN2, TAF6, RPL6, ADIPOR2, SERPINA5, SCN4A, HMGA1, ACTA1, KCNA4, ARHGAP8, PLA2R1, MIEN1, MAP2K3, TMPRSS6, ILKAP, NDUFAF4, CD80, SUB1, ANO7, RHOV, CSH1, EAPP, SFRP4, HLA-C,
HEXIM1, RNF40, LPAR1, FRS3, CYB5B, CPNE3, MS4A8, CPA6, MTSS1, MMP11, ADIPOR1, CSH2, ZNF652, DOHH, GCNT3, TRPM2, ALOX12B, ZBTB20, ICMT, GTF2H5, RANBP10, HOOK3, THY1, MIR95, TFDP2,
SPTSSB, NEK2, JPT1, CMTM3, DUSP3, SLC15A4, STC1, UTY, SEC23A, TXNRD3, SLC25A16, CEACAM1, DDX5, MAZ, GAGE12G, GPR78, PCBP2, CDC50A, PPID, ELOVL5, HTATIP2, CKM, BRS3, CD83, CRK,
SMPD3, EEA1, CTTN, NDRG3, SLC25A23, TCF3, EIF4B, GPX3, HSPA2, UGT2B7, RNF123, KDM5C, SELENOT, NME5, PPP2R2C, OAS1, KDM4D, CD86, PSG5, PNKP, PCDH20, IL12A, ERRFI1, EBNA1BP2, PRM3,
ASCL1, ALOXE3, SELENOS, GREB1, CLK3, MAPKAPK2, ANXA7, HSD17B6, NOX1, CBX4, HHIP, HIPK1, CDKN2D, RNF20, MXD3, ABCC4, CBX1, RPS7, ECRG4, ZNF318, CPB1, LOC102724852, SIRT2, RLN2, BDKRB1,
HTR1E, TOP3A, LTK, ITGA1, PENK, PAWR, FXYD3, ST7, PHB1, CITED2, SLC1A5, CSNK2A2, MED19, ADAMTS15, NAB1, CD24, CCDC80, LIG4, SDC1, RHEB, CUL4A, PARP9, UNC5C, USP33, GLYR1,
TRAF3, SELE, SOS1, GAGE12I, MLH1, PRSS23, ADCY2, EEF1A1P6, BTAF1, USP9Y, MIR19A, CDK5RAP1, RAD54L, PPM1G, IL2, TYRL, SIM2, MED25, GLMN, PLEKHF1, IHH, MCRS1, CRISP1, GSDMB, XRCC4,
NME6, RPS6KA1, TRPC6, HIPK3, NTRK2, SYNJ2, LGALS8, GARS1, STMN3, NFYA, ASAP2, HS3ST1, EP400, OSCP1, IL1RAPL1, SLC25A37, TCF7L1, RAD54B, PROM2, SGPP1, SCN2B, CHD8, SELENOK, CYP2C19, CCDC62,
YAP1, ELF2, RAD52, NADK, AKR1B1, STK24, GPNMB, RAMP2, PRODH
